# IMETIT

Organism: Homo sapiens
Source: Probes & Drugs

Targets (11):
- ADRA2A (adrenoceptor alpha 2A): biochemical pActivity 5.39
- MAPT (microtubule associated protein tau): biochemical pActivity 4.8
- CYP2D6 (cytochrome P450 family 2 subfamily D member 6 (gene/pseudogene)): biochemical pActivity 4.9
- ALDH1A1 (aldehyde dehydrogenase 1 family member A1): biochemical pActivity 4.4
- HRH4 (histamine receptor H4): agonist; biochemical pActivity 8.55; cellular pActivity 8.32
- CYP3A4 (cytochrome P450 family 3 subfamily A member 4): biochemical pActivity 4.6
- KMT2A (lysine methyltransferase 2A): biochemical pActivity 4.4
- MEN1 (menin 1): biochemical pActivity 4.4
- THPO (thrombopoietin): biochemical pActivity 6.1
- NPSR1 (neuropeptide S receptor 1): biochemical pActivity 7.5
- HRH3 (histamine receptor H3): agonist; biochemical pActivity 9.25; cellular pActivity 8.8
